# Immunodeficiency with hyper IgM type 2

Organism: Homo sapiens
Source: Enrichr library Rare Diseases AutoRIF ARCHS4 Predictions
Set type: genes associated with a disease
Resource: https://amp.pharm.mssm.edu/geneshot/

Genes (200):
ADAM8 ADCY7 ADGRE2 ADGRE5 ADORA2A ADPRH AKNA ALOX5 AOAH APBB1IP ARAP1 ARHGAP25 ARHGAP27 ARHGAP30 ARHGAP4 ARHGAP45 ARHGAP9 ARHGEF1 ARID5A ARPC1B ARRB2 BCL3 CARD11 CASP4 CCDC88B
CCR5 CD37 CD4 CD40 CD48 CD53 CDC42SE1 CORO1A CSK CTSS CYBA CYBC1 CYTH1 CYTH4 DEF6 DENND1C DHX58 DOCK2 DOCK8 DOK3 DUSP2 EFHD2 EHD1 ELF4 ELL
EPSTI1 FERMT3 FGR FMNL1 FNBP1 GBP2 GMIP GPR132 GPSM3 GRK2 HCK HCLS1 HLA-A HLA-B HLA-DMB HLA-DPB1 HLA-DQB1 HLA-DRB1 HLA-E ICAM3 IFI16 IFI35 IKZF1 IL10RA IL16
IL4R INPP5D IRF1 IRF5 IRF7 IRF9 ISG20 ITGAX JAK3 KLF13 LAPTM5 LCP1 LCP2 LGALS9 LILRB1 LILRB2 LILRB3 LITAF LPXN LSP1 LY75 LYN MAN2B1 MAP4K1 MGAT1
MOB3A MX2 MYO1G MYO9B NCF1 NCF1B NCF1C NCF2 NCF4 NCKAP1L NFKB1 NFKB2 NFKBIE NINJ1 NLRC5 NOD2 NRROS OAS1 OAS2 OGFR OSCAR PARP10 PARP12 PARP14 PARVG
PIK3AP1 PIK3CD PIK3R5 PILRA PIM3 PLCB2 PLEK PLEKHO1 PLEKHO2 PPM1M PPP1R18 PRKCD PSD4 PTK2B PTPN6 PTPRC RAC2 RAPGEF1 RASAL3 RASSF5 RCSD1 RELB RFTN1 RHOG RIN3
RNF19B RPS6KA1 RUNX3 SASH3 SBNO2 SELPLG SH3BP1 SHFL SHKBP1 SIGLEC9 SIPA1 SLAMF1 SLC15A3 SMAP2 SP110 SP140 SPI1 SQOR STAT5A STAT6 STX11 STXBP2 SYK TAGAP TAP1
TCIRG1 TFEB TGFB1 THEMIS2 TLR2 TMC6 TMC8 TNFAIP2 TNFAIP8 TNFRSF14 TNFRSF1B TNIP1 TRAF1 TRIM22 TRIM25 TYK2 TYMP UBA7 UNC93B1 VASP VAV1 WAS WIPF1 XXBAC-BPG246D15.9 ZC3H12A
